Organism: Homo sapiens
Source: Harmonizome dataset Pathway Commons Protein-Protein Interactions
Set type: interacting protein
Association: protein-protein associations from low-throughput or high-throughput protein-protein interaction data
Measurement: association by data aggregation

Genes (6):
CPAP, PIN1, PTCH1, SASS6, SHH, UBC

Gene list: STIL
SCL/TAL1 interrupting locus. This gene encodes a cytoplasmic protein implicated in regulation of the mitotic spindle checkpoint, a regulatory pathway that monitors chromosome segregation during cell division to ensure the proper distribution of chromosomes to daughter cells. The protein is phosphorylated in mitosis and in response to activation of the spindle checkpoint, and disappears when cells transition to G1 phase. It interacts with a mitotic regulator, and its expression is required to efficiently activate the spindle checkpoint. It is proposed to regulate Cdc2 kinase activity during spindle checkpoint arrest. Chromosomal deletions that fuse this gene and the adjacent locus commonly occur in T cell leukemias, and are thought to arise through illegitimate V-(D)-J recombination events. Multiple transcript variants encoding different isoforms have been found for this gene. [provided by RefSeq, Jul 2008] (NCBI Entrez Gene Database, 6491)
Link: http://www.ncbi.nlm.nih.gov/gene/6491
